# mir-214

Organism: Homo sapiens
Source: miEAA, miRBase Family precursor

microRNAs (2):
hsa-mir-214 hsa-mir-3120
